Organism: Homo sapiens
Source: Harmonizome dataset GeneRIF Biological Term Annotations
Set type: biological term
Association: gene-biological term associations from literature-supported statements describing functions of genes
Measurement: association by literature curation

Genes (99):
BRCA1, LMNB1, TP53, ITGAV, ITGA2B, RANBP9, FGG, ITGB3, LRRK2, TRPC1, CLDN1, CHEK2, HTT, CRYGS, BCL2L1, CDK5, APOE, ELMO1, CD38, LHCGR, PRTN3, ORAI1, KCNJ1, WNK1, PSENEN,
EIF4G1, ATM, MX1, STIM1, MID1, TTR, TRAF3, ZFP36L2, F8, FANCG, CDH1, CD9, FANCA, SI, TLR7, FKBP8, TWNK, APOBEC3G, HABP2, MAPT, AGER, PAH, ENTPD1, APP, PKN2,
CLDN2, AQP4, TPPP, PIGK, HTRA2, FEZ1, TJP1, NEK7, AURKA, ANGPT1, GJA1, PLK4, PAPPA, OCLN, GSN, SOD1, DPYSL2, HSF1, C4BPA, B2M, PRDX5, PTRH1, F10, BCL2, ELANE,
CLDN5, GJA5, DOCK2, WNT3A, TEK, PRLR, APOA1, FGA, JUN, KEAP1, RBCK1, SNCA, CLIC1, UCHL1, ATP7A, PIGT, ELN, SRSF1, NFE2L2, NCBP1, RAPH1, FGB, ATF6, TNNI3

Gene set: intermolecular
